PREB (prolactin regulatory element binding)
Homo sapiens, ChEA3 tissue library, urinary

Content: genes co-expressed with the factor in samples of this tissue

Co-expressed genes (300):
PRELID1, CCDC51, DDX28, NAXE, MRPS34, UBL4A, PEF1, RPUSD1, POP7, HTRA2, THAP7, MCRS1, TMEM177, MRPS7, SNAP47, HSD17B10, MRM3, LSM4, MRPL37, TUFM, CDK5, YDJC, HDHD5, MDH2, PDXP,
MRPL28, MRPS18A, NTMT1, MTFP1, ADISSP, MCAT, PUSL1, MLST8, AURKAIP1, MRPL12, ERI3, FARSA, FKBPL, DRG1, CCT7, MRPL58, APRT, DDX49, MRPL38, OXLD1, IFRD2, UBL7, POMGNT2, SNRPB, SENP3,
MPV17L2, VPS25, DCTPP1, CD2BP2, PES1, KLHDC3, PPP4C, ATAD3A, SSNA1, SLC25A11, PYCR3, NHP2, EIF3I, THAP11, RNF187, MRM1, ERAL1, TMUB1, PHB1, NABP2, TRAP1, SCO2, CLPP, PSMC3, PSMB4,
MRPL2, POLR3H, RPP25L, ADPRS, AIMP2, HAX1, TSFM, STOML2, POLR2E, DDX54, SGTA, MIF, NAA10, EIF5A, BYSL, C1QBP, UCK1, WDR46, AAMP, ALYREF, POLD2, CMC4, JTB, LAGE3, SNRNP25,
MRPS12, PSMD3, BCS1L, PSMB3, TRAPPC3, BCKDK, COPRS, NME1, RTCB, JMJD4, TIGD3, GPS1, ABT1, PPAN, FZD9, TUBG1, CDC34, SFXN4, FTSJ3, PUF60, DPH2, NSDHL, BOP1, TIMM17B, DGCR6L,
RPS19BP1, INTS5, PGP, SDHB, CYC1, RPA2, NOC2L, PRMT5, SDHAF1, FEN1, ARPIN-AP3S2, IDH3B, BOLA2B, AP2S1, MAD2L2, XRCC6, TMEM203, XTBD1, ARMC6, ATP5MF, LMAN2, HGH1, MRPL10, ELP5, GRK6,
SLC25A5, TMEM198, CTU2, MIF4GD, TSR3, TIMM22, RUVBL2, STRA13, WDR18, CDPF1, USP5, B4GAT1, TMEM106C, EXOSC4, CCT3, RANGAP1, ZNF408, NOC4L, PSMD8, TUSC2, DHX16, MON1A, NME2, UBE2S, MRPS26,
CCDC22, UBE2M, PFDN6, SLC25A1, RBM42, SLC35A4, USP39, SNRPC, EIF3B, PDCD2L, NELFE, CIAPIN1, IPO4, PITX3, TACO1, B4GALT2, TMEM52, GRPEL1, TIMM23, LRR1, CCT4, COPS3, NDUFB10, NSUN5, GPATCH3,
C9orf40, PPIH, RNF40, TEDC2, PRMT6, TRMT61A, CHCHD2, MRPS18B, UFSP1, RPP25, TTLL12, RNF113A, TMEM250, ASF1B, TMEM161A, PARS2, TMEM115, PPM1G, SURF2, F12, LRRC59, NT5C3B, MRPL24, RPL8, DAXX,
ABCF2, APEX2, NPM3, AAR2, ICMT, EMC6, THAP4, LONP1, SLC39A3, TBL3, CDK4, GLA, ACLY, RNASEH2A, CDKN2C, CD320, MRTO4, MAD2L1BP, BRMS1, RPL35, SNAPIN, SAC3D1, HIRA, RAC3, DDX39A,
AC007325.4, SMYD5, SLC33A2, BABAM1, HRAS, TK1, IMP4, NDUFB11, BTBD6, CCDC124, SNRPD3, NCKIPSD, GCAT, EFTUD2, DARS2, YIF1B, LSM10, ENO1, CFAP119, CCDC137, BNIP1, EXOSC5, R3HCC1, ZNF768, CDC45,
PITHD1, OAZ1, DDT, SLC27A4, RPS2, RPUSD2, ALKBH5, C8orf33, NDUFA8, TOMM40, DPM2, RRP9, MRPL49, MRPL9, STK32C, GOT2, SPINK2, ELAC2, GEMIN4, B9D1, PSMC5, IRAK1, DOHH, DOLK, RPL27
